EAF1 (Homo sapiens): relations recorded in curated interaction databases

EAF1 interacts with AFF1 (IntAct/BioGRID) [PMID 21729782, 26186194, 28514442, 33961781, 35831314]; AFF4 (IntAct/BioGRID) [PMID 21729782, 26186194, 28514442, 33961781, 35831314]; AP2M1 (IntAct/BioGRID) [PMID 32296183]; AP3B1 (IntAct/BioGRID) [PMID 27173435]; APP (BioGRID) [PMID 21832049]; ARID4B (IntAct/BioGRID) [PMID 32296183]; ASPM (BioGRID) [PMID 26186194]; ATRX (IntAct/BioGRID) [PMID 27173435]; BEND7 (IntAct/BioGRID) [PMID 21516116, 25416956]; BRD3 (BioGRID) [PMID 35831314]; C1orf35 (BioGRID) [PMID 26186194]; CABIN1 (IntAct/BioGRID) [PMID 26186194, 28514442, 33961781]; CAMKV (IntAct/BioGRID) [PMID 28514442, 32707033]; CCAR2 (BioGRID) [PMID 32152128, 36036574]; CCDC150 (IntAct/BioGRID) [PMID 32296183]; CCDC154 (IntAct/BioGRID) [PMID 27173435]; CCDC33 (IntAct/BioGRID) [PMID 21516116]; CDK9 (IntAct/BioGRID) [PMID 21729782, 36036574]; CEP70 (IntAct/BioGRID) [PMID 32296183]; CEP76 (IntAct/BioGRID) [PMID 25416956]; CPSF4 (IntAct/BioGRID) [PMID 26186194, 28514442, 33961781]; DDX20 (IntAct/BioGRID) [PMID 27173435]; DNTTIP1 (IntAct/BioGRID) [PMID 32296183]; DPPA4 (IntAct/BioGRID) [PMID 32296183]; DYRK1A (BioGRID) [PMID 31024071].
EAF1 interacts with EAF2 (IntAct/BioGRID) [PMID 26186194, 28514442, 33961781]; EIF2AK1 (IntAct/BioGRID) [PMID 27173435]; ELAVL1 (BioGRID) [PMID 19322201]; ELL (IntAct/BioGRID/HPRD) [PMID 11418481, 21729782, 26186194, 28514442, 32152128, 33961781 and 2 more]; ELL2 (IntAct/BioGRID/HPRD) [PMID 11418481, 21729782, 26186194, 28514442, 32296183, 33961781]; ELL3 (IntAct/BioGRID) [PMID 21729782, 26186194, 28514442, 32296183, 33961781]; ELP2 (BioGRID) [PMID 35831314]; ELP4 (BioGRID) [PMID 35831314]; EPB41L4B (IntAct/BioGRID) [PMID 26186194, 28514442, 33961781]; EPB41L5 (IntAct/BioGRID) [PMID 26186194, 28514442, 33961781]; FAM228A (IntAct/BioGRID) [PMID 32296183]; FGFRL1 (IntAct/BioGRID) [PMID 28514442]; FGGY (IntAct/BioGRID) [PMID 26186194, 28514442, 33961781]; FIP1L1 (BioGRID) [PMID 26186194]; GADD45GIP1 (IntAct/BioGRID) [PMID 32296183]; GAS8 (IntAct/BioGRID) [PMID 32296183]; GCSAML (IntAct/BioGRID) [PMID 32296183]; GOLGA6L9 (IntAct/BioGRID) [PMID 32296183]; GPRASP3 (IntAct/BioGRID) [PMID 32296183]; GRHL3 (IntAct/BioGRID) [PMID 32296183]; GTF2F1 (IntAct/BioGRID) [PMID 26186194, 28514442]; GTF2H1 (IntAct/BioGRID) [PMID 32296183]; GTF2H4 (IntAct/BioGRID) [PMID 32296183]; HDAC3 (BioGRID) [PMID 36036574]; HNF4A (BIND) [PMID 14988562].
EAF1 interacts with HOMER3 (IntAct/BioGRID) [PMID 21516116, 25416956, 32296183]; HSF2BP (IntAct/BioGRID) [PMID 32296183]; ICE1 (IntAct/BioGRID) [PMID 21729782, 26186194, 28514442, 33961781]; ICE2 (IntAct/BioGRID) [PMID 21729782, 26186194, 28514442, 33961781]; IQGAP1 (BioGRID) [PMID 27684187]; KEAP1 (IntAct/BioGRID) [PMID 32296183]; KIAA1328 (IntAct/BioGRID) [PMID 32296183]; KLHDC3 (IntAct/BioGRID) [PMID 26186194, 28514442, 33961781]; LUC7L (IntAct/BioGRID) [PMID 26186194, 28514442, 33961781]; LUC7L2 (IntAct/BioGRID) [PMID 26186194, 28514442, 33961781]; LUC7L3 (BioGRID) [PMID 26186194]; MAB21L3 (IntAct/BioGRID) [PMID 32296183]; MCM3 (IntAct/BioGRID) [PMID 27173435]; MED26 (IntAct/BioGRID) [PMID 21729782]; MFAP1 (IntAct/BioGRID) [PMID 27173435, 35831314]; MIPOL1 (IntAct/BioGRID) [PMID 25416956]; MLLT1 (IntAct/BioGRID) [PMID 26186194, 28514442, 33961781, 35831314]; MLLT3 (IntAct/BioGRID) [PMID 20431927, 21729782, 26186194, 28514442, 33961781]; MRGBP (IntAct) [PMID 16230350]; NAF1 (IntAct/BioGRID) [PMID 27173435]; NFKBIL1 (IntAct/BioGRID) [PMID 26186194, 28514442, 33961781]; NOLC1 (IntAct/BioGRID) [PMID 27173435]; NOS1AP (IntAct/BioGRID) [PMID 26186194, 28514442, 33961781]; NUMB (BioGRID) [PMID 32296183]; PAX6 (IntAct/BioGRID) [PMID 32296183].
EAF1 interacts with PICK1 (IntAct/BioGRID) [PMID 32296183]; PIH1D1 (IntAct/BioGRID) [PMID 32296183]; PINX1 (IntAct/BioGRID) [PMID 26186194, 28514442]; PIP4K2A (IntAct/BioGRID) [PMID 26186194, 28514442, 33961781]; PIP4K2B (IntAct/BioGRID) [PMID 26186194, 28514442, 33961781]; PIP4K2C (IntAct/BioGRID) [PMID 26186194, 28514442, 33961781]; PLCD3 (IntAct/BioGRID) [PMID 26186194, 28514442, 33961781]; POLD1 (IntAct/BioGRID) [PMID 27173435]; PSME3 (IntAct/BioGRID) [PMID 21516116, 25416956, 27107012, 32296183]; RAMP2 (HPRD) [PMID 17395368]; RAP1B (BioGRID) [PMID 33961781]; RBM14 (IntAct/BioGRID) [PMID 27173435]; RBMX2 (IntAct/BioGRID) [PMID 26186194, 28514442]; RPL26L1 (IntAct/BioGRID) [PMID 26186194, 28514442]; RSBN1 (IntAct/BioGRID) [PMID 26186194, 28514442, 33961781]; RSBN1L (IntAct/BioGRID) [PMID 26186194, 28514442, 33961781]; RUVBL1 (IntAct) [PMID 16230350]; RUVBL2 (IntAct) [PMID 16230350]; RYBP (IntAct/BioGRID) [PMID 32296183]; SART1 (BioGRID) [PMID 26186194]; SDCBP (IntAct/BioGRID) [PMID 25416956]; SEMG1 (IntAct/BioGRID) [PMID 32296183]; SFSWAP (IntAct/BioGRID) [PMID 26186194, 28514442]; SH3RF1 (BioGRID) [PMID 32296183]; SP110 (BioGRID) [PMID 31753913].
EAF1 interacts with SPA17 (BioGRID) [PMID 26186194]; SPOUT1 (IntAct/BioGRID) [PMID 26186194, 28514442]; SRP14 (IntAct/BioGRID) [PMID 32296183]; STAC3 (IntAct/BioGRID) [PMID 21516116, 32296183]; TAF1A (IntAct/BioGRID) [PMID 26186194, 28514442, 33961781]; TAF1B (IntAct/BioGRID) [PMID 26186194, 28514442, 33961781]; TAF1C (IntAct/BioGRID) [PMID 26186194, 28514442, 33961781]; TAF1D (IntAct/BioGRID) [PMID 26186194, 28514442, 33961781]; TC2N (IntAct/BioGRID) [PMID 28514442, 33961781]; TCEA2 (IntAct/BioGRID) [PMID 32296183]; TFCP2 (IntAct/BioGRID) [PMID 25416956]; TFPT (IntAct/BioGRID) [PMID 17395368]; TLE5 (IntAct/BioGRID) [PMID 25416956, 32814053]; TNFAIP8 (IntAct/BioGRID) [PMID 32296183]; TNNI1 (IntAct/BioGRID) [PMID 32296183]; TOP1 (IntAct/BioGRID) [PMID 26186194, 28514442, 33961781]; TRAF2 (IntAct/BioGRID) [PMID 32296183]; TRIM28 (BioGRID) [PMID 36036574]; TRIM62 (IntAct/BioGRID) [PMID 32296183]; UBE2O (BioGRID) [PMID 35831314]; USPL1 (IntAct/BioGRID) [PMID 28514442, 33961781]; VAX1 (IntAct/BioGRID) [PMID 32296183]; XPO1 (BioGRID) [PMID 26673895]; YAF2 (IntAct/BioGRID) [PMID 32296183]; ZBTB14 (IntAct/BioGRID) [PMID 25416956].
EAF1 interacts with ZNF143 (IntAct/BioGRID) [PMID 32296183]; ZNF202 (IntAct/BioGRID) [PMID 32296183]; ZNF620 (IntAct/BioGRID) [PMID 32296183].
EAF1 is in a complex with AFF1 (CORUM) [PMID 20159561]; AFF4 (CORUM) [PMID 20159561]; CCNT1 (CORUM) [PMID 20159561]; CCNT2 (CORUM) [PMID 20159561]; CDK9 (CORUM) [PMID 20159561]; ELL (CORUM) [PMID 20159561]; ELL2 (CORUM) [PMID 20159561]; ELL3 (CORUM) [PMID 20159561]; MLLT1 (CORUM) [PMID 20159561]; MLLT3 (CORUM) [PMID 20159561].